L-threonylcarbamoyladenylate synthase activity
Pseudomonas aeruginosa PAO1, Gene Ontology annotations

Catalysis of the reaction: L-threonine + hydrogencarbonate + ATP = L-threonylcarbamoyladenylate + diphosphate + H2O.

Identifier: GO:0061710
Parent terms: is a nucleotidyltransferase activity
Aspect: molecular function
Evidence codes: IBA biological aspect of ancestor; IEA electronic annotation

Genes annotated directly (1):
- PA0022 (threonylcarbamoyl-AMP synthase): enables, IEA; IBA
